Organism: Caenorhabditis elegans
Source: Alliance of Genome Resources curated wild-type expression

Genes expressed here (54):
- gplb-1 (Glycoprotein hormone subunit beta domain-containing protein): (Nematoda Life Stage, in situ reporter) PMID:37409228
- ceh-100 (Homeobox domain-containing protein): (L4 larva Ce, expression assay) PMID:32814896
- exc-7 (RRM domain-containing protein): (newly molted young adult hermaphrodite Ce, expression assay) PMID:32550450
- abi-1 (SH3 domain-containing protein): (Nematoda Life Stage, immunohistochemistry) PMID:19168673
- ckr-1 (G-protein coupled receptors family 1 profile domain-containing protein): (Nematoda Life Stage, in situ reporter) PMID:35139370
- ceh-88 (Homeobox domain-containing protein): (L4 larva Ce, in situ reporter) PMID:32814896
- srab-4 (Serpentine Receptor, class AB (Class A-like)): (Nematoda Life Stage, in situ reporter) PMID:15618405
- rig-4 (Protein sidekick homolog): (Nematoda Life Stage, in situ reporter) PMID:19341471
- madd-4 (Protein madd-4): (Nematoda Life Stage, in situ reporter) PMID:22014523
- clh-6 (Chloride channel protein): (Nematoda Life Stage, in situ reporter) PMID:11165764
- add-1 (Adducin-related protein 1;Class II aldolase/adducin N-terminal domain-containing protein): (Nematoda Life Stage, in situ reporter) PMID:22307086
- glr-1 (Glutamate receptor 1): (Nematoda Life Stage, in situ reporter) PMID:33378642; (Nematoda Life Stage, expression assay) PMID:7477294
- ahr-1 (Aryl hydrocarbon receptor protein 1): (Nematoda Life Stage, in situ reporter) PMID:15136141; (Nematoda Life Stage, in situ reporter) PMID:14757639
- ceh-21 (Homeobox protein ceh-21): (L4 larva Ce, in situ reporter) PMID:32814896
- unc-9 (Innexin;Innexin unc-9): (Nematoda Life Stage, in situ reporter) PMID:19621339
- alr-1 (Homeobox ARX homolog alr-1): (L4 larva Ce, in situ reporter) PMID:32814896; (Nematoda Life Stage, immunohistochemistry) PMID:15790968
- ser-2 (G-protein coupled receptors family 1 profile domain-containing protein;Tyramine receptor Ser-2): (Nematoda Life Stage, in situ reporter) PMID:33378642; (Nematoda Life Stage, in situ reporter) PMID:14568548; 1 more
- ceh-82 (Homeobox domain-containing protein): (L4 larva Ce, in situ reporter) PMID:32814896
- ceh-74 (Homeobox domain-containing protein): (L4 larva Ce, in situ reporter) PMID:32814896
- odr-2 (Homolog of Odr-2 (Two);Protein quiver;Protein sleepless): (Nematoda Life Stage, in situ reporter) PMID:11139503
- wrk-1 (Ig-like domain-containing protein): (Nematoda Life Stage, in situ reporter) PMID:19341471
- rig-6 (Contactin rig-6): (Nematoda Life Stage, in situ reporter) PMID:19341471
- unc-25 (Glutamate decarboxylase;Glutamate decarboxylase 1): (Nematoda Life Stage, expression assay) PMID:8332190; (Nematoda Life Stage, expression assay) PMID:27740909; 4 more
- ceh-48 (One cut domain family member): (L4 larva Ce, in situ reporter) PMID:32814896
- npr-10 (G-protein coupled receptors family 1 profile domain-containing protein): (Nematoda Life Stage, in situ reporter) PMID:34465863
- glr-4 (GLutamate Receptor family (AMPA)): (Nematoda Life Stage, in situ reporter) PMID:33378642
- unc-46 (Lysosome-associated membrane glycoprotein 5): (Nematoda Life Stage, in situ reporter) PMID:27740909; (Nematoda Life Stage, in situ reporter) PMID:33378642
- acr-14 (AcetylCholine Receptor): (Nematoda Life Stage, in situ reporter) PMID:15780142
- ceh-5 (Homeobox protein ceh-5): (Nematoda Life Stage, in situ reporter) PMID:32601060
- ceh-32 (Homeobox protein ceh-32): (L4 larva Ce, expression assay) PMID:32814896
- lin-41 (Protein lin-41): (Nematoda Life Stage, expression assay) PMID:35622497
- lim-7 (LIM/homeobox protein lim-7): (L4 larva Ce, in situ reporter) PMID:32814896
- snf-11 (Transporter): (Nematoda Life Stage, in situ reporter) PMID:27740909; (Nematoda Life Stage, in situ reporter) PMID:16641366; 2 more
- gpla-1 (Bursicon): (Nematoda Life Stage, in situ reporter) PMID:37409228
- sox-2 (HMG box domain-containing protein;Transcription factor sox-2): (Nematoda Life Stage, RNA in situ) PMID:26153233; (Nematoda Life Stage, in situ reporter) PMID:26341465
- unc-7 (Innexin;Innexin unc-7): (Nematoda Life Stage, in situ reporter) PMID:19621339
- ceh-27 (Homeobox domain-containing protein): (L4 larva Ce, in situ reporter) PMID:32814896
- ceh-39 (Homeobox protein ceh-39): (L4 larva Ce, in situ reporter) PMID:32814896
- lim-6 (LIM/homeobox protein lim-6): (L4 larva Ce, in situ reporter) PMID:32814896; (Nematoda Life Stage, in situ reporter) PMID:10068647
- cam-1 (Tyrosine-protein kinase receptor cam-1): (Nematoda Life Stage, in situ reporter) PMID:20711352; (Nematoda Life Stage, in situ reporter) PMID:10556063
- ceh-38 (Homeobox protein ceh-38;One cut domain family member): (L4 larva Ce, in situ reporter) PMID:32814896
- zag-1 (Zinc finger E-box-binding homeobox protein zag-1): (Nematoda Life Stage, in situ reporter) PMID:30291162; (L4 larva Ce, in situ reporter) PMID:32814896
- ceh-30 (Homeobox protein ceh-30): (L4 larva Ce, in situ reporter) PMID:32814896
- srg-14 (Serpentine receptor class gamma-14): (Nematoda Life Stage, in situ reporter) PMID:29293491
- unc-47 (Vesicular GABA transporter): (Nematoda Life Stage, in situ reporter) PMID:9349821; (Nematoda Life Stage, in situ reporter) PMID:27740909; 1 more
- glr-5 (GLutamate Receptor family (AMPA)): (Nematoda Life Stage, in situ reporter) PMID:11222641
- ceh-58 (Homeobox domain-containing protein): (L4 larva Ce, expression assay) PMID:32814896
- ceh-44 (Homeobox protein cut-like ceh-44): (L4 larva Ce, expression assay) PMID:32814896
- nmr-1 (LITAF domain-containing protein): (Nematoda Life Stage, in situ reporter) PMID:33378642
- ceh-41 (Homeobox domain-containing protein): (L4 larva Ce, in situ reporter) PMID:32814896
- mod-1 (Serotonin-gated chloride channel mod-1): (Nematoda Life Stage, in situ reporter) PMID:23023001
- ntr-2 (Nematocin receptor 2): (Nematoda Life Stage, in situ reporter) PMID:23112335
- msi-1 (RNA-binding protein Musashi homolog 1): (Nematoda Life Stage, in situ reporter) PMID:24630719
- dsh-1 (DiSHevelled related): (Nematoda Life Stage, in situ reporter) PMID:20711352

Structure: RMEL
Ring motor neuron
Identifier: WBbt:0005025
Parent terms: is a RME; is a head neuron; part of anterior ganglion (post)
